Cell type: Dendritic cells, NA
Species: Mus musculus
Database: singleCellBase
Subtypes: Plasmacytoid DCs; Migratory DCs; Dendritic progenitors; Monocyte-derived dendritic cells
Papers: LC3-Associated Phagocytosis in Myeloid Cells Promotes Tumor Immune Tolerance | Common germline variants of the Human APOE gene modulate melanoma progression and survival | Selective LXR agonist DMHCA corrects retinal and bone marrow dysfunction in type 2 diabetes | Obesity Shapes Metabolism in the Tumor Microenvironment to Suppress Anti-Tumor Immunity
Tissue: NA

Markers, PMID 30245008 (2):
- H2-Aa (histocompatibility 2, class II antigen A, alpha)
- Flt3 (FMS-like tyrosine kinase 3)

Markers, PMID 32451497 (2):
Cd209a Siglech

Markers, PMID 32451497 (1):
- Ccr7 (C-C motif chemokine receptor 7)

Markers, PMID 32641586 (3):
- Cd74 (CD74 antigen (invariant polypeptide of major histocompatibility complex, class II antigen-associated))
- H2-Aa (histocompatibility 2, class II antigen A, alpha)
- H2-Eb1 (histocompatibility 2, class II antigen E beta)

Markers, PMID 33301708 (3):
- Ccr2 (C-C motif chemokine receptor 2)
- Cd209a (CD209a antigen)
- Syngr2 (synaptogyrin 2)
